Set: PMC5728719-elife-28415-fig2-data1.xlsx-11 Front V 13 Trailer DE Up txt-Name
Species: Homo sapiens
Database: Enrichr library Rummagene signatures
Study: PMC5728719
Set type: gene sets mined from supplementary tables of open-access papers
Resource: https://rummagene.com/

Labelled up (184):
AANAT, ADAM11, ADGRG3, ADTRP, AGMO, AGT, AIFM3, ALPK2, ANKFN1, ANKRD42, APC2, APOH, AQP12A, AQP12B, ARHGAP20, ASB14, ATP10B, ATXN1, BCAS1, BEGAIN, BMX, BRINP3, CA7, CAPN6, CAPN8,
CAV3, CBLN2, CCDC198, CD83, CDH20, CEMIP, COL15A1, COL17A1, COL3A1, CRB2, CSMD3, CWH43, DAZ1, DAZ2, DAZ3, DAZ4, DAZL, DENND2D, DNAH9, DRC11, EGF, ELFN2, EOMES, EVI2A, F7,
F8, FAM180A, FAM181A, FAM81A, FBXO40, FGF1, FHAD1, FLT1, FMNL1, FPGT-TNNI3K, FSD2, GABRR2, GC, GLDN, GLIS1, GNG13, GPR119, GPR12, GRIN2C, GRM5, GTF2A1L, GYS2, HAPLN2, HBE1, HBG1,
HBG2, HCN2, HGFAC, HRH1, HRH3, HTR2C, HTR7, IGSF1, IL16, IL1RAPL1, ITIH2, JADE2, KCNA4, KCNH1, KCNS1, KLF2, KSR2, LAMC2, LMTK1, LRATD2, LUM, MAEL, MATK, MCTP1, MECOM,
MEIG1, MISP, MKX, MLANA, MLPH, MOV10, MST1R, MTTP, MUC5AC, MYOM3, NANOG, NANOGP1, NANOGP8, NHERF4, NIM1K, NPTX1, NRG1, NUAK2, ODF1, OPRL1, OTOF, PDZD2, PHC3, PLA1A, PLCD4,
PLEK2, PNOC, PNPLA2, POPDC2, PPFIA4, PYROXD2, RASD2, RGCC, RGS22, RGS7, RIBC2, RNF212, RRAD, RYR2, SBSPON, SHISAL1, SLAIN1, SLC14A2, SLC18A2, SLC28A3, SLC35D3, SLC35F4, SLC4A5, SNCA, SPIRE2,
SPTB, SSC4D, ST6GALNAC6, STK32B, SULT1C3, SULT1C4, SUSD4, SYN3, SYNPO2L, SYT13, TBX6, TDRD5, TEK, TENM2, TG, TIE1, TMC3, TMED8, TMEM156, TMEM8B, TNFRSF1B, TNN, TNNI3K, TRPC6, TRPM2,
TRPM8, TTN, TXK, VIP, VSX1, VWA1, VWA3B, XAF1, ZIC3
